Organism: Homo sapiens
Source: Gene Ontology annotations
Aspect: biological process
Evidence codes: ISS sequence or structural similarity

Genes annotated directly (1):
- PORCN (porcupine O-acyltransferase): involved in, ISS

GO term: protein palmitoleylation
The covalent attachment of a palmitoleyl group to a protein.
Identifier: GO:0045234
Synonyms: protein amino acid palmitoleylation
Parent terms: is a protein lipidation; is a protein acylation
